microRNA set: Ttbk2
Species: Mus musculus
Database: miEAA, miRTarBase mature

microRNAs (6):
- mmu-miR-1948-3p
- mmu-miR-3064-5p
- mmu-miR-3085-3p
- mmu-miR-3087-3p
- mmu-miR-3470a
- mmu-miR-568
